Phenotype: Stiff skin
Species: Homo sapiens
Database: Human Phenotype Ontology gene annotations
Description: An induration (hardening) of the skin
Identifier: HP:0030053
Synonyms: Indurated skin; Skin induration
Parent terms: is a Abnormal skin morphology

Genes with this phenotype in their diseases (18):
- FBN1 (fibrillin 1): stiff skin syndrome (OMIM:184900, 8/8)
- SDR9C7 (short chain dehydrogenase/reductase family 9C member 7): Lamellar ichthyosis (ORPHA:313, very frequent)
- SMAD4 (SMAD family member 4): Myhre syndrome (OMIM:139210, 6/8)
- PSMB8 (proteasome 20S subunit beta 8): proteasome-associated autoinflammatory syndrome 1 (OMIM:256040)
- TGM1 (transglutaminase 1): Lamellar ichthyosis (ORPHA:313, very frequent)
- CYP4F22 (cytochrome P450 family 4 subfamily F member 22): Lamellar ichthyosis (ORPHA:313, very frequent)
- LIPN (lipase family member N): Lamellar ichthyosis (ORPHA:313, very frequent)
- SULT2B1 (sulfotransferase family 2B member 1): Lamellar ichthyosis (ORPHA:313, very frequent)
- LMNA (lamin A/C): Restrictive dermopathy (ORPHA:1662, obligate)
- ALOXE3 (arachidonate epidermal lipoxygenase 3): Lamellar ichthyosis (ORPHA:313, very frequent)
- NIPAL4 (NIPA like domain containing 4): Lamellar ichthyosis (ORPHA:313, very frequent)
- SLC29A3 (solute carrier family 29 member 3): H syndrome (ORPHA:168569, very frequent)
- ADA2 (adenosine deaminase 2): deficiency of adenosine deaminase 2 (OMIM:615688, 4/9)
- ZMPSTE24 (zinc metallopeptidase STE24): Restrictive dermopathy (ORPHA:1662, obligate)
- ALOX12B (arachidonate 12-lipoxygenase, 12R type): Lamellar ichthyosis (ORPHA:313, very frequent)
- DONSON (DNA replication fork stabilization factor DONSON): Meier-Gorlin syndrome 10 (OMIM:621528, 1/1)
- ASPRV1 (aspartic peptidase retroviral like 1): Lamellar ichthyosis (ORPHA:313, very frequent)
- ABCA12 (ATP binding cassette subfamily A member 12): Lamellar ichthyosis (ORPHA:313, very frequent)
